# AO/854

Organism: Homo sapiens
Source: Probes & Drugs

Targets (10):
- BLM (BLM RecQ like helicase): inhibitor; biochemical pActivity 5.0
- KMT2A (lysine methyltransferase 2A): biochemical pActivity 4.4
- L3MBTL1 (L3MBTL histone methyl-lysine binding protein 1): biochemical pActivity 4.4
- LMNA (lamin A/C): biochemical pActivity 4.45
- MAPT (microtubule associated protein tau): biochemical pActivity 4.6
- MEN1 (menin 1): biochemical pActivity 4.4
- POLB (DNA polymerase beta): biochemical pActivity 4.45
- SMN1 (survival of motor neuron 1, telomeric): biochemical pActivity 7.65
- TDP1 (tyrosyl-DNA phosphodiesterase 1): biochemical pActivity 4.7
- TGR: biochemical pActivity 4.35
